# negative regulation of oligodendrocyte progenitor proliferation

Organism: Bos taurus
Source: Gene Ontology annotations
Aspect: biological process
Evidence codes: IEA electronic annotation

Any process that stops or decreases the rate or extent of oligodendrocyte progenitor proliferation.

Genes annotated directly (2):
- CNTF (ciliary neurotrophic factor): involved in, IEA
- GDPD2 (glycerophosphodiester phosphodiesterase domain containing 2): involved in, IEA

Identifier: GO:0070446
Synonyms: negative regulation of oligodendrocyte precursor proliferation
Parent terms: is a negative regulation of gliogenesis; is a regulation of oligodendrocyte progenitor proliferation; is a negative regulation of neural precursor cell proliferation
Regulates: negatively regulates oligodendrocyte progenitor proliferation
